# Erythroid cells, Colon

Organism: Homo sapiens
Source: singleCellBase
Tissue: Colon

Markers, PMID 30827679 (1):
HBB

Papers: Lineage Tracing in Humans Enabled by Mitochondrial Mutations and Single-Cell Genomics
